GO term: porphyrin-containing compound metabolic process
Species: Rattus norvegicus
Database: Gene Ontology annotations
Description: The chemical reactions and pathways involving any member of a large group of derivatives or analogs of porphyrin. Porphyrins consists of a ring of four pyrrole nuclei linked each to the next at their alpha positions through a methine group.
Identifier: GO:0006778
Parent terms: is a tetrapyrrole metabolic process
Child terms with annotated genes: porphyrin-containing compound biosynthetic process (27); porphyrin-containing compound catabolic process (8); heme metabolic process (31); uroporphyrinogen III metabolic process (2)
Aspect: biological process
Evidence codes: IDA direct assay; IEA electronic annotation; ISO sequence orthology; ISS sequence or structural similarity

Genes annotated directly (6):
- Abcb6 (ATP binding cassette subfamily B member 6): involved in, ISS; IEA; ISO
- Alas1 (5'-aminolevulinate synthase 1): involved in, IEA
- Alas2 (5'-aminolevulinate synthase 2): involved in, IEA
- Cyp1a1 (cytochrome P450, family 1, subfamily a, polypeptide 1): involved in, IDA PMID:12907239
- Hmbs (hydroxymethylbilane synthase): involved in, IDA PMID:11202056; IDA PMID:11786116; IDA PMID:1781034; IDA PMID:3179323; 7 more
- Urod (uroporphyrinogen decarboxylase): involved in, ISO

Genes annotated directly: acts upstream of or within, ISO (6):
Eif2ak1 Abcg2 Slc11a2 Cyp1a2 Slco1b2 Fech

Further genes annotated to more specific terms (28):
Abcb10, Abcc2, Alad, Ank1, Atp5if1, Bdh2, Blvra, Blvrb, Cox10, Cox15, Cpox, Flvcr1, Fxn, Hmox1, Hmox2, Hnf1a, Hpx, Ireb2, Pgrmc1, Ppox, Rsad1, Slc48a1, Spta1, Sptb, Tmem14c,
Tmem14cl1, Ugt1a1, Uros
